# NONMMUG007730

Organism: Mus musculus
Source: miEAA, NPInter mature

microRNAs (4):
mmu-miR-6901-5p mmu-miR-144-3p mmu-miR-582-5p mmu-miR-139-5p
